aromatase excess syndrome
Homo sapiens, Rat Genome Database disease ontology annotations

A reproductive system disease characterized by increased extraglandular aromatization of steroids resulting in heterosexual precocity in males and isosexual precocity in females, and has material basis in autosomal dominant inheritance of fusion of the aromatase gene (CYP19A1) with various partners, brought about by translocations and resulting in gain of function of the CYP19A1 gene.

Identifier: DOID:0090122
Synonyms: AEXS; aromatase deficiency; familial gynecomastia; familial gynecomastia, due to increased aromatase activity; familial hyperestrogenism; female pseudohermaphroditism due to placental aromatase deficiency
Parent terms: is a gynecomastia; is a reproductive system disease; is a inherited metabolic disorder
Evidence codes: EXP inferred from experiment; IAGP association of genotype and phenotype; ISS sequence or structural similarity

Genes annotated directly (3):
- CYP19A1 (cytochrome P450 family 19 subfamily A member 1): EXP from CTD PMID:10566648; IAGP from ClinVar; IAGP from OMIM; 2 more
- PIRC66 (piwi-interacting RNA cluster 66): IAGP from ClinVar PMID:28492532
- AR (androgen receptor): IAGP from ClinVar PMID:17970778; IAGP from ClinVar PMID:25741868
